Organism: Macaca mulatta
Source: Gene Ontology annotations
Aspect: biological process
Evidence codes: IBA biological aspect of ancestor; IEA electronic annotation

Genes annotated directly (5):
- ROMO1 (reactive oxygen species modulator 1): involved in, IBA
- TIMM10: involved in, IEA; IBA
- TIMM22: involved in, IEA; IBA
- TIMM29: involved in, IBA; IEA
- TOMM70 (translocase of outer mitochondrial membrane 70): involved in, IBA

Genes annotated directly: involved in, IEA (5):
- TIMM10B
- TIMM13
- AGK (acylglycerol kinase)
- TIMM8A
- TIMM9

GO term: protein insertion into mitochondrial inner membrane
The processes mediating the insertion of proteins into the mitochondrial inner membrane. Mitochondrial inner membrane proteins can get inserted from the cytosol, by crossing the outer membrane and being guided by an inner membrane translocase complex into their final destination in the inner membrane. Some proteins present in the intermembrane space can get inserted into the inner mitochondrial membrane. Finally, some proteins are inserted into the inner membrane from the matrix side of the membrane.
Identifier: GO:0045039
Synonyms: mitochondrial inner membrane protein import; protein import into mitochondrial inner membrane; protein transport into mitochondrial inner membrane
Parent terms: is a inner mitochondrial membrane organization; is a mitochondrial protein import pathway
